hemolytic-uremic syndrome
Xenopus laevis, Alliance of Genome Resources disease annotations

A kidney disease that is characterized by hemolytic anemia, thrombocytopenia, and renal failure caused by platelet thrombi in the microcirculation of the kidney and other organs.

Identifier: DOID:12554
Synonyms: Gasser's syndrome; Gasser syndrome; haemolytic-uraemic syndrome; typical hemolytic uremic syndrome
Parent terms: is a syndrome; is a uremia; is a hemolytic anemia; is a Thrombotic Microangiopathies
Child terms with annotated genes: atypical hemolytic-uremic syndrome (9)
Evidence codes: IEA electronic annotation

Associated genes (11):
- c1galt1c1.L (C1GALT1 specific chaperone 1 L homeolog): implicated via orthology, IEA based on C1GALT1C1 (Hsa)
- c1galt1c1.S (C1GALT1 specific chaperone 1 S homeolog): implicated via orthology, IEA based on C1GALT1C1 (Hsa)
- cd36.L (CD36 molecule (CD36 blood group) L homeolog): implicated via orthology, IEA based on CD36 (Hsa)
- cd36.S (CD36 molecule (CD36 blood group) S homeolog): implicated via orthology, IEA based on CD36 (Hsa)
- cfh.L (complement factor H L homeolog): implicated via orthology, IEA based on CFH (Hsa)
- cfh.S (complement factor H S homeolog): implicated via orthology, IEA based on CFH (Hsa)
- f2.L (coagulation factor II, thrombin L homeolog): marker via orthology, IEA based on F2 (Hsa)
- f2.S (coagulation factor II, thrombin S homeolog): marker via orthology, IEA based on F2 (Hsa)
- mbl2.L (mannose binding lectin 2 L homeolog): implicated via orthology, IEA based on MBL2 (Hsa)
- pla2g7.L (phospholipase A2 group VII L homeolog): implicated via orthology, IEA based on PLA2G7 (Hsa)
- plat.L (plasminogen activator, tissue L homeolog): marker via orthology, IEA based on PLAT (Hsa)

Further genes annotated to more specific terms (7):
cfi.S, adamts13.L, cfi.L, c3.L, cfb.S, cfb.L, c3.S
